Organism: Homo sapiens
Source: GTRD 20.06
Method: at least one ChIP-seq meta-cluster of the factor in the promoter, -1000 to +100 bp from the transcription start site

Bound genes (274):
AC010327.5, AC022146.2, AC233992.3, ACP2, ACSBG2, ADAM15, ADAP2, AGK, AGK-DT, AJUBA, AKIRIN2, AL118558.3, ALKBH3, ANAPC5, ANKRD24, ANKRD40, ANO8, AP001107.3, ARHGAP1, ARHGEF12, ARID1A, ARRB1, ATP4A, ATP5MF, ATP5MF-PTCD1,
AURKAIP1, B4GAT1, B4GAT1-DT, BANF1, BLOC1S1, BORCS8, BRD3OS, BRF2, BRPF1, BRWD1, C17orf75, C1orf74, CASZ1, CATSPERG, CCDC57, CCNE1, CCNG2, CDK4, CDK5RAP3, CELF3, CNDP2, COLGALT1, COX11, CPSF1, CPT1C,
DCPH1, DMAP1, DPY19L4, DRG2, EARS2, EDC4, EFNB3, EGLN2, EIF1AD, EIF2D, EN2, ENPP3, ENSG00000064489, ENSG00000154874, ENSG00000224032, ENSG00000225760, ENSG00000228903, ENSG00000233806, ENSG00000238166, ENSG00000244036, ENSG00000246250, ENSG00000247735, ENSG00000254732, ENSG00000254929, ENSG00000255568,
ENSG00000256632, ENSG00000258311, ENSG00000258457, ENSG00000259132, ENSG00000259943, ENSG00000264538, ENSG00000267001, ENSG00000267140, ENSG00000271040, ENSG00000279901, ENSG00000280194, ERLIN2, EXD3, EXOC3L4, FAAH, FAM131A, FAM21EP, FBXO31, FBXW8, FCHO1, FRA10AC1, GABARAP, GAS5, GCLC, GEMIN7,
GFI1B, GFY, GNAL, GSTCD, GTPBP3, HAUS8, HAX1, HIVEP3, HMG20B, HMGB1, HSPD1, HSPE1, HSPE1-MOB4, IBA57, INO80B, INO80B-WBP1, INO80C, INTS12, INTS14, ISLR2, ITGA7, JMJD4, JPT2, KBTBD4, KCNIP2,
KCNJ4, KCNN1, KCTD13, KCTD5, KMT2D, LINC00957, LINC01547, LINC01775, LINC02593, LMX1B, LMX1B-DT, LOC101927793, LOC124904522, LRP6, LRRC4B, LZIC, MAP1LC3B, MAP2K2, MARCHF8, MARK4, MBTPS2, MED23, MEGF8, METTL9, MFSD12,
MKRN2, MNT, MRPL4, MRPL44, MRPS15, MTMR9, MYLIP, MYO9B, NAT9, NBPF19, NCAM1, NCAM1-AS2, NCOA4, NDUFS3, NDUFS7, NLE1, NMNAT1, NOP16, NOSIP, NOXA1, NR1H2, NR1H3, NSFL1C, NUP43, PAFAH2,
PCIF1, PI4KA, PINK1, PISD, PKM, PLCH2, POLE, PRDM8, PRRG2, PRXL2B, PTCD1, PTOV1, PTOV1-AS1, PUF60, PXMP2, RBM28, REXO4, RFXANK, RMND1, RNU7-27P, RPS7, RTEL1, RTEL1-TNFRSF6B, SACK1E, SCAND3,
SCAND3-AS1, SEC13, SELENOH, SEMA6A, SH2D3C, SIRT6, SLC24A1, SLC38A12, SLC39A3, SLC8A2, SLX9, SMARCD2, SMG1P3, SMG7, SMG7-AS1, SMG8, SNAP29, SNAP47, SNHG7, SNORA13, SPOCD1, SRSF10, STAT3, STMN3, STOML1,
STX16, STX16-NPEPL1, STX18, STX18-AS1, STXBP4, SVOP, SYT7, TAGLN2, TBC1D13, TBC1D2B, TCF3, TEFM, TJP3, TLE6, TLR5, TMEM242, TNPO3, TOP3B, TPI1P2, TRDMT1, TRNAU1AP, TSC1, TTBK2, TTC4, UBE2H,
UBE2Q1, UBFD1, UCKL1, USP30, USPL1, VPS51, VPS9D1, VTRNA1-1, WASHC2A, WDR11, WDR11-DT, XKR6, YIF1B, ZBTB37, ZCCHC2, ZER1, ZMPSTE24, ZNF205, ZNF213-AS1, ZNF276, ZNF391, ZNF408, ZNF581, ZNF839

Factor: KLF14 (KLF transcription factor 14)
